GO term: 5'-nucleotidase activity
Species: Canis lupus familiaris
Database: Gene Ontology annotations
Description: Catalysis of the reaction: a nucleoside 5'-phosphate + H2O = a nucleoside + phosphate.
Identifier: GO:0008253
Synonyms: 5' nucleotidase activity
Parent terms: is a nucleotidase activity
Child terms with annotated genes: 5'-deoxynucleotidase activity (2)
Aspect: molecular function
Evidence codes: IBA biological aspect of ancestor; IEA electronic annotation

Genes annotated directly (1):
- LOC106559724 (cytosolic purine 5'-nucleotidase-like): enables, IBA; IEA

Genes annotated directly: enables, IEA (6):
ACP3, NT5C2, NT5DC1, NT5DC2, NT5DC3, NT5M

Genes annotated directly: enables, IEA; IBA (5):
NT5C, NT5C1A, NT5C1B, NT5C3A, NT5E

Shown not to apply (1):
- NT5C3B (5'-nucleotidase, cytosolic IIIB): enables, IBA

Further genes annotated to more specific terms (1):
HDDC2
